# Ethanol Degradation

Organism: Mus musculus
Source: PathWhiz, Enrichment Map gene sets
Note: members projected from human orthologs

Genes (6):
- Aldh2 (aldehyde dehydrogenase 2, mitochondrial)
- Aldh1b1 (aldehyde dehydrogenase 1 family, member B1)
- Cyp2e1 (cytochrome P450, family 2, subfamily e, polypeptide 1)
- Acss1 (acyl-CoA synthetase short-chain family member 1)
- Acss2 (acyl-CoA synthetase short-chain family member 2)
- Cat (catalase)

Identifier: PW000021
